TFIID complex
Homo sapiens, Harmonizome dataset CORUM Protein Complexes

Link: http://mips.helmholtz-muenchen.de/genre/proj/corum/complexdetails.html?id=155
Set type: protein complex
Association: protein-protein complex associations from curated complexes
Measurement: association by literature curation

Genes (14):
TAF1, TAF10, TAF11, TAF12, TAF13, TAF15, TAF2, TAF4, TAF5, TAF6, TAF7, TAF8, TAF9, TBP
